Organism: Homo sapiens
Source: DIANA-TarBase v9

Targets supported by CLASH (1):
- GTPBP2 (GTP binding protein 2)

Targets supported by Chimeric fragments (2):
COMMD2, MATR3

Targets supported by Chimeric fragments, PAR-CLIP (1):
- FASTKD5 (FASTK mitochondrial RNA regulator 5)

Targets supported by HITS-CLIP (340):
AACS AADAT ABCF2-H2BK1 ACTN4 ADAM9 ADCY3 ADIPOR2 AFF4 AGPS AGTPBP1 AKAP12 ALDH6A1 ALDH7A1 ALDOA ALG9 AR ARHGAP32 ASH2L ATF2 ATG101 ATN1 ATP5MK ATP6V1F ATP8B1 AVL9
B3GALNT2 BCL2L2-PABPN1 BLM BTG3 C1QTNF3 C1QTNF3-AMACR C22orf39 CALU CAND1 CBLB CCDC47 CCDC6 CCND2 CCT7 CDC27 CDT1 CEBPD CELSR1 CEP72 CERK CHST10 CHUK CIAO3 CISH CITED2
CLUH CNDP2 CNNM2 CNR1 COL6A2 CPS1 CRAMP1 CRBN CRTAP CRYZ CTPS2 CTTN CYTH3 DAG1 DENND4A DEPDC7 DHRS7 DIP2A DNM1L DPP8 DPYSL2 DRC4 DTX1 DUSP14 DYNLL2
EDF1 ELAPOR2 EMG1 ENSG00000125695 ENSG00000249773 ENSG00000258529 ENSG00000261732 ENSG00000272772 ENSG00000273398 ENSG00000282034 ENSG00000283228 ENSG00000284773 ENSG00000288725 ENSG00000289694 ENSG00000290315 EPC2 ERH FAM120A FAM149B1 FAT3 FBXW7 FEN1 FEZ1 FLOT2 FMN1
FOXO3 FOXRED2 FTO GALNT11 GATAD2A GBA1 GIT2 GLS GLS2 GLUL GON4L GTF2IRD1 GTF3C2 H3-7 H4C3 HACD2 HDAC5 HEATR5B HERC1 HHIP HIRA HLCS HMGB3 HMGCS1 HMGCS2
HNRNPH1 HNRNPL HPCAL1 IARS2 ICE2 IDH1 IPO7 IQGAP1 ITPR3 ITPRID2 JARID2 KALRN KCTD3 KDM6A KEAP1 KIDINS220 KIF1A KLHL20 KRT18 LARP4B LATS1 LMO7 LONRF1 LRRCC1 MAN1A1
MAPK14 MAPK3 MAT2A MBNL1 MDH1 MESD METAP2 METTL16 MEX3A MGLL MICU1 MINK1 MLLT10 MNT MPZL1 MREG MRFAP1 MROH7-TTC4 MRPL47 MRPL52 MRPS17 MTA1 MTLN MTOR MTR
MYG1 NCDN NCOA3 NCOA7 NDUFB7 NHERF1 NOC3L NOP53 NPAT NQO1 NR2F1 NUMB NUP133 NUP88 NUTF2 OGFRL1 PAK2 PAM PAPOLA PCED1A PDCD6IP PDXDC1 PEAK1 PEBP1 PFKP
PHLDB2 PHYH PIKFYVE PITPNM3 PLCB1 PLPPR1 PMEPA1 PNMA1 POLR2E POU4F2 PPFIA1 PPP3R1 PRDM16 PRDX3 PRKAR1B PRLR PRTG PSMA5 PSMD3 R3HDM1 RAB14 RAB3GAP1 RAB40C RAPGEF2 RCC1
RCC2 RELN RET RHOA RHOB RIC1 RIMS2 RIPK2 RMP64 RNASEH2B RNF168 RNF216 RPL36A-HNRNPH2 RPP40 RPRD2 RPS6KA5 RSRC2 RTCB SAE1 SALL2 SART1 SCAPER SDHB SEC24D SEPHS1
SERTAD4 SETD3 SETD6 SHB SHROOM2 SIAH2 SIPA1L1 SLC19A2 SLC2A1 SLC30A6 SLMAP SMAD7 SMC1A SMC3 SMC5 SMG8 SMOC1 SNF8 SNX33 SNX6 SOBP SP110 SPATA2 SPECC1 SPTLC2
SRBD1 SRP54 SSH2 SSR3 ST6GAL2 STAM STEAP3 STOML2 STRN4 SYNE2 TAB2 TADA2A TBL1X TBR1 TCF12 TCF3 TFAP2C TIPARP TMEM109 TMEM167B TMEM35B TMEM87A TOMM34 TOMM70 TP53BP2
TPR TRA2A TRIM33 TRMT6 TRUB1 TSC22D2 TTC19 TTC4 TTL TUG1 TYMS U2SURP UACA UBA1 UBE2E2 UBE3A UBXN6 UGDH UHRF2 USP32 USP33 USP7 UTP6 WAC WDR75
XPO6 XRN2 YWHAG ZBTB11 ZBTB43 ZBTB7A ZHX3 ZMYM5 ZNF148 ZNF185 ZNF276 ZNF433 ZNF592 ZNF618 ZNF669

Targets supported by HITS-CLIP, PAR-CLIP (151):
FKBP4, TOP1, TAGLN2, LEO1, PPP4R3A, CENPF, MYBL2, EP300, GANAB, TCERG1, BAZ2A, MAPRE1, GAPVD1, ASH1L, ZFHX3, ACLY, MSL2, ABCF2, DYNC1H1, LARP1, CDK16, ACTB, AGO2, LPP, ATXN2L,
SKP1, MYO6, CDC37, MAP4K4, KLF3, UBXN7, WAPL, MAZ, TAOK1, PSMD1, FHL1, TPX2, POTEE, AKAP13, BAZ1B, MGA, MAP1B, PSMA7, EIF3B, ATP2A2, GRSF1, NEK7, KHSRP, PDS5A, YTHDC1,
ARID4B, MED13L, BPTF, PUM1, RBM15, FN1, POTEI, HSPA8, PRPF8, ZHX1, SRRM2, ANLN, ENO1, PEDS1, MDH2, EI24, PPP1R10, TICRR, BCOR, CUX1, POU2F1, FAF2, CLU, BLTP1, RNPEP,
LMNB1, DDX6, COPA, KAT6A, TTI1, MAP4, ARHGAP35, EIF4G1, NDUFS1, PABPN1, HCFC1, KMT2C, CLIP1, TBL1XR1, GOLGB1, HECTD1, ACTG1, PSMD2, SETD5, SEC24A, HNRNPH2, NUDT21, PPP4R2, UBR5, CREBBP,
BRD2, TOP2A, KDM6B, PHF12, SRPRA, LOC112694756, ATP6V1A, WASF2, UNC13B, H1-0, JPT2, ACACA, PSMB3, SRCAP, HNRNPK, CDC42, ILF3, TJP1, HNRNPUL1, PLXNA1, UBE2T, PPP1R13L, CD2AP, RREB1, DICER1,
NR1D2, CANX, TMEM178B, QRICH1, SKIC2, EDARADD, PNN, ZDHHC18, UBE2Z, FLII, MDN1, SPTBN1, MYH9, HP1BP3, LCOR, CLASP1, NCOR1, S100PBP, ATP1B1, HSP90AB1, PLEC, ZNF362, PKP1, CCND1, XRCC5,
SRGAP1

Targets supported by PAR-CLIP (1299):
AAGAB, AAK1, AAR2, ABCB6, ABCC5, ABHD11, ABHD16A, ABHD2, ABRACL, ACADS, ACBD3, ACIN1, ACO2, ACTN1, ADAM10, ADAM22, ADAMTS10, ADAR, ADCY1, ADD1, ADGRL1, ADGRL2, ADIPOR1, ADK, ADNP,
ADNP2, AEN, AFF1, AGAP3, AGFG1, AGPAT5, AGRN, AHCYL1, AHNAK, AHSA1, AIMP2, AIP, AK2, AKAP11, AKAP17A, AKAP8L, AKAP9, ALDH18A1, ALDH1L2, ANAPC15, ANAPC7, ANGPTL4, ANKH, ANKHD1-EIF4EBP3, ANKRA2,
ANKRD11, ANKRD12, ANKRD17, ANKRD52, ANP32A, ANP32B, ANP32E, AP1G1, AP1M2, AP1S1, APC, APLP1, APLP2, APPL1, AQP3, ARCN1, AREL1, ARF1, ARF3, ARF6, ARHGAP25, ARHGAP39, ARHGAP5, ARHGDIA, ARID1A,
ARID2, ARID3C, ARID5B, ARIH2, ARL14EP, ARL4C, ARL5B, ARMC1, ARPC4, ARPP19, ASPM, ASXL1, ATAD2, ATAD5, ATG13, ATG3, ATL2, ATL3, ATM, ATP5F1B, ATP6V0E1, ATP6V1B2, ATP6V1H, ATXN1, ATXN2,
ATXN7L3, ATXN7L3B, AUNIP, AUP1, B3GNT2, B4GALT1, BACH1, BAG1, BAG6, BAIAP2L1, BAMBI, BASP1, BCAP29, BCL2L13, BCL9, BCL9L, BCLAF1, BDP1, BEX1, BEX2, BICD2, BIRC6, BLOC1S4, BLTP2, BLTP3B,
BMP2, BMPR2, BNIP2, BRCA2, BRD4, BRI3BP, BRIP1, BRIX1, BRPF1, BRWD3, BTF3, BTF3L4, BTG2, BUB3, C11orf58, C1orf116, C1QBP, C21orf58, C21orf91, C2CD2L, C2CD3, C2CD5, C2orf68, C3orf38, CACYBP,
CALM2, CALR, CANT1, CAPN7, CAPZA1, CAPZB, CASK, CASP8, CASP8AP2, CBL, CBX3, CBX4, CBX5, CCAR1, CCAR2, CCDC106, CCDC117, CCDC183, CCDC59, CCDC68, CCNE2, CCNG1, CCNI, CCNL1, CCNL2,
CCNT1, CCNT2, CCNYL1, CCT3, CCT6A, CCT8, CD226, CD70, CD9, CDC42SE1, CDC50A, CDC5L, CDC6, CDCA7, CDK12, CDK13, CDK5RAP2, CDK6, CDKN3, CDV3, CELF1, CELSR3, CENPT, CEP128, CEP250,
CEP350, CEP57L1, CEP97, CERS2, CERT1, CETN3, CFAP298, CHD4, CHEK1, CHM, CHMP1A, CHMP2A, CHMP2B, CHMP4B, CHMP5, CHP1, CHPF2, CHTF8, CHURC1, CIRSR, CIT, CKAP2L, CKB, CKS2, CLCC1,
CLINT1, CLK1, CLMN, CLSTN1, CLTA, CLTB, CLTC, CMC2, CMPK1, CNBP, CNN2, CNOT1, CNOT3, CNOT6L, CNOT8, CNTFR, COPS2, COPS6, COPS7B, COPZ1, COX16, COX4I1, COX5B, COX6B1, COXFA4,
CPNE1, CPSF6, CRAT, CREB1, CREB3L2, CREBL2, CRTC2, CS, CSDE1, CSMD3, CSNK1D, CSNK2A1, CSTF1, CSTF3, CTDSPL2, CTNNA1, CTNNB1, CTNND1, CYB5R3, CYB5R4, CYFIP1, CYTH2, DAXX, DCAF7, DCBLD2,
DCK, DCLRE1B, DCUN1D2, DCUN1D5, DDI2, DDX23, DDX27, DDX39A, DDX39B, DDX47, DDX5, DDX54, DEAF1, DEK, DENND2D, DENND5A, DGCR8, DGKD, DHX30, DHX38, DIAPH1, DLAT, DLGAP4, DLST, DNAJC2,
DNAJC25, DNAJC3, DNM2, DNMBP, DNTTIP2, DOCK5, DOLPP1, DOP1A, DPP9, DPY30, DRAP1, DRG1, DROSHA, DSCAM, DSG2, DSP, DUS1L, DYRK1A, E2F3, E2F8, EBF4, EBNA1BP2, ECPAS, EDRF1, EEF1A2,
EEF1G, EEF2, EFNA1, EFNB2, EGFR, EHBP1, EHMT2, EIF1, EIF1AX, EIF2S2, EIF3A, EIF3D, EIF3H, EIF3I, EIF4A1, EIF4A2, EIF4G2, ELF3, ELK4, ELL, ELOVL5, EMC1, EMSY, ENAH, ENSA,
ENSG00000250644, ENSG00000254692, ENSG00000260836, ENTPD1, EPCAM, EPHB4, EPHX1, EPN3, EPRS1, EPS8L2, ERAL1, ERC1, ERO1A, ESD, ESF1, ESPL1, ESRRA, ETF1, ETFB, ETV3, EVPL, EXOSC10, EXOSC8, EXPH5, EXTL2,
FADS2, FAM184A, FAM20B, FAM216A, FAM53B, FAM53C, FANCD2, FASN, FASTKD2, FAT1, FAU, FBXL16, FBXO28, FBXO41, FBXW2, FGFR1OP2, FIGNL1, FILIP1L, FLI1, FLNB, FMNL2, FMR1, FNBP1, FNBP1L, FNDC3A,
FNIP1, FOXP3, FOXRED1, FRAT2, FRMD6, FRS2, FSD1L, FURIN, FUS, FYTTD1, G3BP2, GAA, GAB1, GAPDH, GAS6, GBF1, GCC1, GDI2, GET4, GFPT1, GGNBP2, GID8, GINS1, GJA1, GLG1,
GMPS, GNAI2, GNAQ, GNAS, GNB1, GNG12, GNL2, GNL3, GOLGA2, GPATCH11, GPATCH2, GPATCH8, GPBP1, GPR107, GPR161, GPR75, GPS2, GRB10, GSK3B, GSKIP, GSTA4, GTF3C1, GTPBP4, GUCY1A1, H1-4,
H2BC7, H3-3B, HADH, HAPSTR1, HASPIN, HAT1, HAUS2, HAX1, HDGF, HDLBP, HECTD4, HELB, HELLS, HIPK1, HIPK2, HK3, HLA-DRA, HM13, HMGA2, HMGB1, HMGXB3, HMGXB4, HMMR, HNRNPA2B1, HNRNPC,
HNRNPF, HNRNPH3, HNRNPM, HNRNPU, HOMER2, HOXA3, HSD17B10, HSD17B11, HSP90AA1, HSP90B1, HSPA5, HSPD1, HSPH1, HTATSF1, HUWE1, ICMT, IDH3A, IGF2BP2, IK, IMPDH1, IMPDH2, INCENP, ING3, INO80, INO80D,
IP6K2, IQGAP2, IQGAP3, IQSEC1, IQSEC2, IRX5, ITGA3, ITGAV, ITSN1, JADE2, JCHAIN, KANSL1, KAT8, KCNH6, KCNK9, KCTD2, KDM2A, KDM5C, KDM7A, KHDC4, KHNYN, KIF12, KIF15, KIF18A, KIF20A,
KIF20B, KIF23, KIF3B, KIF7, KIFC1, KLC1, KLF11, KLF5, KLHL15, KLHL18, KLHL28, KLHL9, KMT2A, KMT2B, KMT2D, KMT2E, KNL1, KNOP1, KPNA6, KRABD2, KRR1, KRT10, KRTCAP2, KTN1, KXD1,
LARP4, LASP1, LBR, LCLAT1, LDHB, LETM1, LHX5, LIMD1, LIN52, LMAN2, LMTK2, LOC128125816, LOC128125822, LRP1, LRRC40, LRRC59, LRRC8B, LRRN1, LSM14A, LSM14B, LUC7L2, LUC7L3, LUZP1, LYRM2, LYST,
LZTS2, MACF1, MAEA, MAML1, MAML2, MAN1A2, MAN2A2, MANEAL, MANF, MAP2K4, MAP7D1, MAPK4, MAPK8IP2, MAPK9, MARF1, MARVELD2, MAST4, MATCAP2, MAU2, MAVS, MBD6, MBOAT7, MCL1, MCM2, MCM3AP,
MCM5, MDC1, MDK, MDM2, MED13, MED16, MED8, MELK, METTL9, MFAP1, MGAT4B, MGME1, MINAR2, MIS12, MKI67, MLEC, MMP15, MOB3A, MOGS, MON2, MORC3, MORF4L1, MORF4L2, MRGBP, MRPL44,
MRPS2, MRPS5, MSANTD7, MSH6, MSMO1, MTA3, MTCL2, MTDH, MTF2, MTMR12, MTPN, MYC, MYCBP2, MYH2, MYL12A, MYO18A, MYO19, MYO1C, MYO5C, MYO9B, MYOCD, NACA, NACA2, NACC1, NAGK,
NAP1L2, NARS1, NCAPG, NCBP2, NCKIPSD, NCOA2, NCOA4, NCOA6, NDST1, NDUFA2, NDUFA9, NDUFAB1, NDUFS2, NDUFV1, NECAP1, NECTIN2, NEDD4L, NEK2, NEURL4, NFAT5, NFIB, NFIC, NFKB2, NFYA, NGLY1,
NHLRC3, NHSL3, NIPSNAP1, NKIRAS2, NOLC1, NOP56, NPEPPS, NPLOC4, NPNT, NRBP1, NRP1, NSD2, NSD3, NSFL1C, NSUN2, NUCB1, NUCKS1, NUCLEOLIN, NUDT5, NUF2, NUFIP2, NUP155, NUP160, NUP205, NUP210,
NUP93, NUP98, NUPR1, OAZ2, OBI1, OCLN, OGA, OGT, ORC1, ORMDL1, OS9, OSBP, OSGEP, OTUD7B, OXR1, P3H4, P4HB, PABPC1, PAFAH1B1, PAG1, PALM2AKAP2, PALS1, PANK3, PANX1, PANX2,
PAPSS1, PARD3, PARD6G, PARK7, PARP1, PARP9, PAWR, PCDH10, PCDH7, PCDHGB2, PCGF3, PCGF5, PCNP, PCNX1, PCNX3, PCNX4, PDE4B, PDHB, PDIA3, PDIK1L, PDLIM1, PDPR, PDZD8, PEA15, PEG10,
PELO, PENK, PER1, PEX5, PFDN1, PFDN2, PFDN4, PFDN5, PGAM5, PGD, PGM2, PHF3, PHF8, PHPT1, PICALM, PIF1, PIGA, PIGS, PIGT, PIGW, PIH1D1, PIK3AP1, PIK3R5, PIP4K2B, PIP5K1A,
PISD, PITPNC1, PKN2, PLAU, PLEK, PLRG1, PMPCB, PNPLA8, POGZ, POLE3, POLQ, POLR1D, POLR2C, POLR2H, PON2, POP1, POTEJ, PPIB, PPIF, PPM1G, PPP1CB, PPP1CC, PPP1R12A, PPP1R13B, PPP2CB,
PPP2R1A, PPP2R2D, PPP2R5C, PPP6C, PPP6R1, PPRC1, PRC1, PRCC, PRDM2, PRDX1, PRKAR2A, PRKCD, PRMT5, PRNP, PRODH, PRP4K, PRPF3, PRPF38B, PRRC2A, PRRC2C, PSAP, PSMB5, PSMB6, PSMC3, PSMC3IP,
PSMC6, PSMD11, PSMD12, PSMD6, PSMD7, PSMD8, PSME1, PSME3, PSME4, PSMG2, PSMG4, PSPC1, PTBP1, PTBP3, PTDSS1, PTGES3, PTGFRN, PTK2, PTOV1, PTPN3, PTPRF, PTPRU, PTTG1IP, PUM2, PURB,
PUS10, PYCR2, QKI, QSER1, R3HCC1, RAB11B, RAB12, RAB21, RAB5B, RAB6A, RACK1, RAD21, RAD23B, RAD50, RAD54L2, RAF1, RAN, RANBP2, RAPGEF4, RB1CC1, RBBP5, RBBP6, RBFOX2, RBKS, RBM10,
RBM12, RBM19, RBM25, RBM26, RBM27, RBM3, RBM39, RBM4, RBM47, RBM8A, RC3H1, RC3H2, RCN1, RCN2, RDH11, RDX, RELA, RERE, RESF1, REST, REV1, REXO1, RFT1, RGP1, RHEB,
RHOU, RIF1, RIMOC1, RIMS1, RIPK4, RLF, RLIM, RMND5A, RNASEH1, RNASEK-C17orf49, RNF10, RNF126, RNF139, RNF167, RNF20, RNF213, RNF40, RNPEPL1, ROCK1, RORA, RP9, RPA1, RPL11, RPL13, RPL19,
RPL22L1, RPL26, RPL29, RPL38, RPL4, RPL5, RPLP2, RPP14, RPP25, RPS11, RPS12, RPS14, RPS6, RPS6KA3, RPS6KB2, RPS6KC1, RPS8, RRAGC, RRBP1, RRM1, RRM2, RSL1D1, RTF2, RTN3, RUNX2,
S100A11, S100A8, SACS, SAMD4B, SAMD8, SARS1, SAT1, SBK1, SBNO1, SCAF1, SCAMP1, SCAP, SEC24C, SEC62, SELENOI, SEMA6A, SENP1, SENP5, SENP6, SERP1, SERPINH1, SERTAD3, SESN3, SET, SETD1A,
SETD2, SETD7, SF1, SF3A1, SF3A2, SF3B2, SF3B3, SF3B4, SFPQ, SFSWAP, SGPP1, SH2D4A, SH3GL1, SH3KBP1, SH3PXD2A, SHC1, SHCBP1, SHOC2, SHPRH, SHROOM3, SIRT1, SKP2, SLC15A4, SLC16A1, SLC25A24,
SLC25A25, SLC25A3, SLC25A44, SLC38A1, SLC38A2, SLC39A1, SLC39A6, SLC45A2, SLC4A2, SLC71A1, SLC7A6OS, SLC9A1, SLK, SLU7, SMAD3, SMAD5, SMARCA4, SMARCA5, SMARCB1, SMARCC1, SMARCC2, SMC2, SMC4, SMCR8, SMG7,
SMNDC1, SNAI1, SNAP47, SNAPC1, SNAPC5, SNHG32, SNRNP200, SNRNP35, SNRNP40, SNRNP70, SNRPA, SNRPD1, SNRPD3, SNU13, SNW1, SNX15, SON, SP1, SPAG5, SPAG9, SPC24, SPEN, SPIN1, SPINT1, SPIRE1,
SPTAN1, SPTY2D1, SREBF2, SRGAP2C, SRM, SRP72, SRPK1, SRRM1, SRRT, SRSF1, SRSF4, SRSF5, SRSF6, SSB, SSBP1, SSR1, SSRP1, SSU72, STAG1, STAG2, STAU1, STIP1, STK39, STK4, STT3A,
STX3, SUB1, SUCO, SUGP2, SULF2, SUMO3, SUPT16H, SUPT20H, SUZ12, SV2A, SYNRG, SYPL1, SYT4, TACC3, TAF3, TAF4, TAF6, TAF7, TANC2, TARBP2, TARDBP, TARS2, TAX1BP1, TBC1D14, TBC1D20,
TBK1, TBKBP1, TCF19, TCF20, TCP1, TDP2, TEAD1, TENT4A, TERF2, TET3, TEX261, TEX264, TFAM, TFAP4, TFDP1, TFG, TGDS, TGFB1, THAP5, THBS1, THOC1, THRAP3, TJP2, TM7SF2, TM9SF2,
TMED10, TMED2, TMED4, TMED7, TMED9, TMEM101, TMEM11, TMEM222, TMEM25, TMEM260, TMEM59, TMEM68, TMEM94, TMF1, TMPO, TMUB2, TNFAIP3, TNK2, TNPO2, TNPO3, TNRC6A, TOMM20, TONSL, TOP2B, TOR1A,
TOR1AIP1, TOR1B, TP53INP1, TPM4, TPT1, TRA2B, TRAM1, TRAPPC10, TRIAP1, TRIM36, TRIM41, TRIM5, TRIO, TRIP13, TRPM8, TRRAP, TSHZ1, TSR1, TSR3, TTC17, TTLL4, TTN, TUFM, TUSC2, TUT4,
TXLNG, TXNIP, TXNL1, U2AF2, UBAP2L, UBE2I, UBE2L3, UBE3C, UBN2, UBQLN1, UBQLN2, UBR4, UBR7, UBTF, UCHL5, UFD1, UHMK1, UNC119B, UNKL, UQCRC1, UQCRC2, URM1, USF2, USF3, USP11,
USP24, USP27X, USP34, USP5, USP54, VBP1, VEGFA, VEZT, VIRMA, VPS25, VPS28, VPS29, VPS4A, VRK2, VTA1, WASHC4, WBP11, WBP1L, WBP2, WDR1, WDR26, WDR44, WDR45B, WDR7, WEE1,
WIPF2, WIZ, WNK1, WTAP, XPO1, XPO7, XRN1, YAP1, YIPF3, YLPM1, YOD1, YTHDF3, YWHAB, YY1, ZBED6, ZBTB1, ZBTB20, ZBTB21, ZBTB33, ZBTB38, ZBTB39, ZBTB5, ZBTB7B, ZC3H13, ZC3H7B,
ZCCHC2, ZCCHC24, ZCCHC8, ZDHHC3, ZDHHC9, ZEB1, ZER1, ZFAND1, ZFAND5, ZFC3H1, ZFHX4, ZFP36L1, ZFP36L2, ZFP91, ZFR, ZFX, ZFYVE26, ZNF107, ZNF12, ZNF121, ZNF146, ZNF200, ZNF217, ZNF24, ZNF260,
ZNF263, ZNF268, ZNF281, ZNF316, ZNF317, ZNF367, ZNF41, ZNF428, ZNF43, ZNF451, ZNF462, ZNF473, ZNF608, ZNF615, ZNF625, ZNF638, ZNF653, ZNF678, ZNF721, ZNF800, ZNF823, ZNF84, ZNFX1, ZSWIM1

Targets supported by PAR-CLIP, qCLASH (2):
- NCAPD2 (non-SMC condensin I complex subunit D2)
- RPS24 (ribosomal protein S24)

microRNA: hsa-miR-942-5p
